# JUN (Jun proto-oncogene, AP-1 transcription factor subunit) (part 2 of 5)

Organism: Homo sapiens
Source: TFLink, small- and large-scale evidence

Targets, continued:
CTDSP2, CTDSPL, CTDSPL2, CTF1, CTH, CTHRC1, CTIF, CTNNA1, CTNNA2, CTNNA3, CTNNAL1, CTNNB1, CTNNBIP1, CTNNBL1, CTNND1, CTNND2, CTNS, CTPS1, CTPS2, CTR9, CTRB1, CTRB2, CTRL, CTSA, CTSB,
CTSC, CTSD, CTSE, CTSF, CTSG, CTSH, CTSK, CTSL, CTSO, CTSS, CTSV, CTSW, CTSZ, CTTN, CTTNBP2, CTTNBP2NL, CTU1, CTU2, CTXN1, CTXN2, CTXND1, CUEDC1, CUEDC2, CUL1, CUL2,
CUL3, CUL4A, CUL4B, CUL5, CUL7, CUL9, CUTA, CUTC, CUX1, CUX2, CUZD1, CWC15, CWC22, CWC25, CWC27, CWF19L1, CWF19L2, CX3CL1, CXADR, CXCL1, CXCL10, CXCL11, CXCL12, CXCL14, CXCL16,
CXCL17, CXCL2, CXCL3, CXCL5, CXCL6, CXCL8, CXCR2, CXCR3, CXCR4, CXCR6, CXorf38, CXorf58, CXorf65, CXXC1, CXXC4, CXXC5, CYB561, CYB561A3, CYB561D1, CYB561D2, CYB5A, CYB5B, CYB5D1, CYB5D2, CYB5R1,
CYB5R2, CYB5R3, CYB5R4, CYB5R5, CYBA, CYBC1, CYBRD1, CYC1, CYCS, CYFIP1, CYFIP2, CYGB, CYLD, CYP11A1, CYP17A1, CYP19A1, CYP1A1, CYP1A2, CYP1B1, CYP20A1, CYP24A1, CYP26A1, CYP26B1, CYP27A1, CYP27B1,
CYP2B6, CYP2C8, CYP2C9, CYP2E1, CYP2J2, CYP2R1, CYP2S1, CYP2U1, CYP2W1, CYP39A1, CYP3A4, CYP3A43, CYP3A5, CYP3A7, CYP46A1, CYP4A11, CYP4B1, CYP4F12, CYP4F3, CYP4V2, CYP4X1, CYP51A1, CYP7B1, CYP8B1, CYREN,
CYRIA, CYRIB, CYS1, CYSRT1, CYSTM1, CYTH1, CYTH2, CYTH3, CYTH4, CYTIP, CYTL1, CYYR1, CZIB, D2HGDH, DAAM1, DAAM2, DAB1, DAB2, DAB2IP, DACH1, DACT1, DACT2, DACT3, DAD1, DAG1,
DAGLA, DAGLB, DALRD3, DAND5, DAO, DAOA, DAP, DAP3, DAPK1, DAPK2, DAPK3, DAPP1, DARS1, DARS2, DAW1, DAXX, DAZAP1, DAZAP2, DBF4, DBF4B, DBH, DBI, DBN1, DBNDD1, DBNDD2,
DBNL, DBP, DBR1, DBT, DBX1, DCAF1, DCAF10, DCAF11, DCAF12, DCAF13, DCAF15, DCAF16, DCAF17, DCAF4, DCAF4L2, DCAF5, DCAF6, DCAF7, DCAF8, DCAKD, DCANP1, DCBLD1, DCBLD2, DCC, DCDC2,
DCDC2B, DCDC2C, DCHS2, DCK, DCLK1, DCLK2, DCLRE1A, DCLRE1B, DCLRE1C, DCN, DCP1A, DCP1B, DCP2, DCPH1, DCPS, DCST2, DCSTAMP, DCTD, DCTN1, DCTN2, DCTN3, DCTN4, DCTN5, DCTN6, DCTPP1,
DCUN1D1, DCUN1D2, DCUN1D3, DCUN1D4, DCUN1D5, DCX, DCXR, DDA1, DDAH1, DDAH2, DDB1, DDB2, DDC, DDHD1, DDHD2, DDI2, DDIAS, DDIT3, DDIT4, DDIT4L, DDN, DDO, DDOST, DDR1, DDR2,
DDRGK1, DDT, DDX1, DDX10, DDX11, DDX17, DDX18, DDX19A, DDX19B, DDX20, DDX21, DDX23, DDX24, DDX25, DDX27, DDX28, DDX31, DDX39A, DDX39B, DDX3X, DDX3Y, DDX41, DDX42, DDX43, DDX46,
DDX47, DDX49, DDX5, DDX50, DDX51, DDX52, DDX54, DDX55, DDX56, DDX59, DDX6, DDX60, DDX60L, DEAF1, DECR1, DECR2, DEDD, DEDD2, DEF6, DEF8, DEFA5, DEFB1, DEFB104A, DEFB115, DEFB116,
DEFB118, DEFB121, DEFB124, DEFB131B, DEFB135, DEGS1, DEGS2, DEK, DELE1, DEMA1, DENND10, DENND11, DENND1A, DENND1B, DENND1C, DENND2A, DENND2B, DENND2C, DENND3, DENND4A, DENND4B, DENND4C, DENND5A, DENND5B, DENND6A,
DENND6B, DENR, DEPDC1, DEPDC1B, DEPDC4, DEPDC5, DEPDC7, DEPP1, DEPTOR, DERA, DERL1, DERL2, DERL3, DERPC, DES, DESI1, DESI2, DET1, DEUP1, DEXI, DFFA, DFFB, DGAT1, DGAT2, DGCR2,
DGCR6L, DGCR8, DGKA, DGKB, DGKD, DGKE, DGKG, DGKH, DGKI, DGKQ, DGKZ, DGLUCY, DGUOK, DHCR24, DHCR7, DHDDS, DHDH, DHFR, DHFR2, DHODH, DHPS, DHRS1, DHRS11, DHRS12, DHRS13,
DHRS2, DHRS3, DHRS4, DHRS4L2, DHRS7, DHRS7B, DHRS9, DHRSX, DHTKD1, DHX15, DHX16, DHX29, DHX30, DHX32, DHX33, DHX34, DHX35, DHX36, DHX37, DHX38, DHX40, DHX57, DHX58, DHX8, DHX9,
DIABLO, DIAPH1, DIAPH2, DIAPH3, DICER1, DIDO1, DIMT1, DIO1, DIO2, DIP2A, DIP2B, DIP2C, DIP2C-AS1, DIPK1A, DIPK1B, DIPK2A, DIRAS1, DIRAS2, DIRC1, DIS3, DIS3L, DIS3L2, DISC1, DISP1, DISP2,
DISP3, DIXDC1, DKC1, DKFZp434P228, DKK1, DKK2, DKK3, DKK4, DKKL1, DLAT, DLC1, DLD, DLEC1, DLEU1, DLG1, DLG2, DLG3, DLG4, DLG5, DLGAP1, DLGAP3, DLGAP4, DLGAP5, DLK2, DLL1,
DLL3, DLL4, DLST, DLX1, DLX2, DLX3, DLX4, DLX5, DLX6, DMAC2, DMAC2L, DMAP1, DMBT1, DMBX1, DMC1, DMD, DMGDH, DMKN, DMPK, DMRT2, DMRT3, DMRTA1, DMRTA2, DMTF1, DMTN,
DMWD, DMXL1, DMXL2, DNA2, DNAAF1, DNAAF10, DNAAF11, DNAAF19, DNAAF2, DNAAF3, DNAAF4, DNAAF5, DNAAF6, DNAAF8, DNAAF9, DNAH1, DNAH10, DNAH11, DNAH12, DNAH14, DNAH17, DNAH2, DNAH3, DNAH5, DNAH6,
DNAH7, DNAH8, DNAH9, DNAI1, DNAI3, DNAI4, DNAI7, DNAJA1, DNAJA2, DNAJA3, DNAJA4, DNAJB1, DNAJB11, DNAJB12, DNAJB13, DNAJB14, DNAJB2, DNAJB4, DNAJB5, DNAJB6, DNAJB8, DNAJB9, DNAJC1, DNAJC10, DNAJC11,
DNAJC12, DNAJC13, DNAJC14, DNAJC15, DNAJC16, DNAJC17, DNAJC18, DNAJC19, DNAJC2, DNAJC21, DNAJC22, DNAJC24, DNAJC25, DNAJC25-GNG10, DNAJC27, DNAJC28, DNAJC3, DNAJC30, DNAJC4, DNAJC5, DNAJC5B, DNAJC6, DNAJC7, DNAJC8, DNAJC9,
DNAL1, DNAL4, DNALI1, DNASE1, DNASE1L1, DNASE1L2, DNASE1L3, DNASE2, DNASE2B, DND1, DNER, DNHD1, DNLZ, DNM1, DNM1L, DNM2, DNM3, DNMBP, DNMT1, DNMT3A, DNMT3B, DNPEP, DNPH1, DNTTIP1, DNTTIP2,
DOC2A, DOC2B, DOCK1, DOCK10, DOCK11, DOCK2, DOCK3, DOCK4, DOCK5, DOCK6, DOCK7, DOCK8, DOCK9, DOHH, DOK1, DOK2, DOK3, DOK4, DOK5, DOK6, DOK7, DOLK, DOLPP1, DONSON, DOP1A,
DOP1B, DORIP1, DOT1L, DPAGT1, DPCD, DPEP1, DPEP2NB, DPEP3, DPF1, DPF2, DPF3, DPH1, DPH2, DPH3, DPH5, DPH6, DPH7, DPM1, DPM2, DPM3, DPP10, DPP3, DPP6, DPP7, DPP8,
DPP9, DPPA2, DPPA4, DPY19L1, DPY19L2, DPY19L3, DPY19L4, DPY30, DPYD, DPYS, DPYSL2, DPYSL3, DPYSL4, DPYSL5, DQX1, DR1, DRAM1, DRAM2, DRAP1, DRAXIN, DRC1, DRC10, DRC11, DRC11L, DRC12,
DRC2, DRC3, DRC4, DRC5, DRC7, DRC8, DRC9, DRD1, DRD2, DRD4, DRG1, DRG2, DRGX, DROSHA, DRP2, DSC2, DSC3, DSCAM, DSCAML1, DSCC1, DSCR4, DSCR8, DSE, DSEL, DSG2,
DSG3, DSN1, DSP, DSPP, DST, DSTN, DSTYK, DTD1, DTD2, DTHD1, DTL, DTNA, DTNB, DTNBP1, DTWD1, DTWD2, DTX1, DTX2, DTX3, DTX3L, DTX4, DTYMK, DUOX1, DUOX2, DUOXA1,
DUS1L, DUS2, DUS3L, DUS4L, DUSP1, DUSP10, DUSP11, DUSP12, DUSP13B, DUSP14, DUSP15, DUSP16, DUSP18, DUSP19, DUSP2, DUSP21, DUSP22, DUSP23, DUSP26, DUSP28, DUSP3, DUSP4, DUSP5, DUSP6, DUSP7,
DUSP8, DUT, DUXB, DVL1, DVL2, DVL3, DXO, DYDC1, DYDC2, DYM, DYNC1H1, DYNC1I1, DYNC1I2, DYNC1LI1, DYNC1LI2, DYNC2H1, DYNC2I1, DYNC2I2, DYNC2LI1, DYNLL1, DYNLL2, DYNLRB1, DYNLRB2, DYNLT1, DYNLT2,
DYNLT2B, DYNLT3, DYNLT4, DYNLT5, DYRK1A, DYRK1B, DYRK2, DYRK3, DYRK4, DYSF, DZANK1, DZIP1, DZIP1L, DZIP3, E2F1, E2F2, E2F3, E2F4, E2F5, E2F6, E2F7, E2F8, E4F1, EAF1, EAF2,
EAPP, EARS2, EBAG9, EBF1, EBF2, EBF3, EBF4, EBI3, EBNA1BP2, EBP, EBPL, ECD, ECE1, ECE2, ECEL1, ECH1, ECHDC1, ECHDC2, ECHDC3, ECHS1, ECI1, ECI2, ECM1, ECM2, ECPAS,
ECSCR, ECSIT, ECT2, EDA, EDA2R, EDAR, EDARADD, EDC3, EDC4, EDDM13, EDEM1, EDEM2, EDEM3, EDF1, EDIL3, EDN1, EDN2, EDN3, EDNRA, EDNRB, EDRF1, EEA1, EED, EEF1A1, EEF1A2,
EEF1AKMT1, EEF1AKMT2, EEF1AKMT3, EEF1AKMT4, EEF1AKMT4-ECE2, EEF1B2, EEF1D, EEF1E1, EEF1E1-BLOC1S5, EEF1G, EEF2, EEF2K, EEF2KMT, EEFSEC, EEIG1, EEIG2, EEPD1, EFCAB10, EFCAB11, EFCAB12, EFCAB13, EFCAB14, EFCAB5, EFCAB6, EFCAB7,
EFCAB8, EFCC1, EFEMP1, EFEMP2, EFHB, EFHC1, EFHC2, EFHD1, EFHD2, EFL1, EFNA1, EFNA2, EFNA3, EFNA4, EFNA5, EFNB1, EFNB2, EFNB3, EFR3A, EFR3B, EFTUD2, EGF, EGFL7, EGFL8, EGFLAM,
EGFR, EGLN1, EGLN2, EGLN3, EGR1, EGR2, EGR3, EGR4, EHBP1, EHBP1L1, EHD1, EHD2, EHD3, EHD4, EHF, EHHADH, EHMT1, EHMT2, EI24, EID1, EID2, EID2B, EID3, EIF1, EIF1AD,
EIF1AX, EIF1AY, EIF1B, EIF2A, EIF2AK1, EIF2AK2, EIF2AK3, EIF2AK4, EIF2B1, EIF2B2, EIF2B3, EIF2B4, EIF2B5, EIF2D, EIF2S1, EIF2S2, EIF2S3, EIF3A, EIF3B, EIF3D, EIF3E, EIF3F, EIF3G, EIF3H, EIF3I,
EIF3J, EIF3K, EIF3L, EIF3M, EIF4A1, EIF4A2, EIF4A3, EIF4B, EIF4E, EIF4E1B, EIF4E2, EIF4E3, EIF4EBP1, EIF4EBP2, EIF4EBP3, EIF4ENIF1, EIF4G1, EIF4G2, EIF4G3, EIF4H, EIF5, EIF5A, EIF5A2, EIF5B, EIF6,
EIPR1, ELAC1, ELAC2, ELANE, ELAPOR1, ELAPOR2, ELAVL1, ELAVL2, ELAVL3, ELF1, ELF2, ELF3, ELF4, ELF5, ELFN1, ELFN2, ELK1, ELK3, ELK4, ELL, ELL2, ELL3, ELMO1, ELMO2, ELMO3,
ELMOD1, ELMOD2, ELMOD3, ELN, ELOA, ELOA2, ELOA3DP, ELOB, ELOC, ELOF1, ELOVL1, ELOVL2, ELOVL3, ELOVL4, ELOVL5, ELOVL6, ELOVL7, ELP1, ELP2, ELP3, ELP4, ELP5, ELP6, ELSPBP1, EMB,
EMC1, EMC10, EMC2, EMC3, EMC4, EMC6, EMC7, EMC8, EMC9, EMCN, EMD, EME1, EME2, EMG1, EMID1, EMILIN1, EMILIN2, EML1, EML2, EML3, EML4, EML5, EML6, EMP1, EMP2,
EMP3, EMSY, EMX1, EMX2, EN1, EN2, ENAH, ENAM, ENC1, ENDOD1, ENDOG, ENDOU, ENDOV, ENG, ENGASE, ENHO, ENKD1, ENKUR, ENO1, ENO2, ENO3, ENO4, ENOPH1, ENOSF1, ENOX1,
ENOX2, ENPEP, ENPP1, ENPP2, ENPP3, ENPP4, ENPP5, ENPP6, ENSA, ENTHD1, ENTPD1, ENTPD2, ENTPD3, ENTPD4, ENTPD5, ENTPD6, ENTPD7, ENTPD8, ENTR1, ENTREP1, ENTREP2, ENTREP3, ENY2, EOGT, EOLA1,
EOLA2, EOMES, EP300, EP400, EP400P1, EPAS1, EPB41, EPB41L1, EPB41L2, EPB41L3, EPB41L4A, EPB41L4B, EPB41L5, EPB42, EPC1, EPC2, EPCAM, EPDR1, EPG5, EPGN, EPHA1, EPHA10, EPHA2, EPHA3, EPHA4,
EPHA5, EPHA6, EPHA7, EPHB1, EPHB2, EPHB3, EPHB4, EPHB6, EPHX1, EPHX2, EPHX3, EPHX4, EPM2A, EPM2AIP1, EPN1, EPN2, EPN3, EPO, EPOP, EPOR, EPPIN, EPPK1, EPRS1, EPS15, EPS15L1,
EPS8, EPS8L1, EPS8L2, EPS8L3, EPSTI1, ERAL1, ERAP1, ERAP2, ERAS, ERBB2, ERBB3, ERBB4, ERBIN, ERC1, ERC2, ERCC1, ERCC2, ERCC3, ERCC4, ERCC5, ERCC6, ERCC6L, ERCC6L2, ERCC8, EREG,
ERF, ERFE, ERFL, ERG, ERG28, ERGIC1, ERGIC2, ERGIC3, ERH, ERI1, ERI2, ERI3, ERICH1, ERICH3, ERICH5, ERICH6, ERLEC1, ERLIN1, ERLIN2, ERLN, ERMAP, ERMARD, ERMN, ERMP1, ERN1,
ERN2, ERO1A, ERO1B, ERP27, ERP29, ERP44, ERRFI1, ERV3-1, ERVFRD-1, ERVK3-1, ERVMER34-1, ERVW-1, ESAM, ESCO1, ESCO2, ESD, ESF1, ESM1, ESPL1, ESPN, ESPNL, ESR1, ESR2, ESRP1, ESRP2,
ESRRA, ESRRB, ESRRG, ESS2, ESYT1, ESYT2, ESYT3, ETAA1, ETF1, ETFA, ETFB, ETFBKMT, ETFDH, ETFRF1, ETHE1, ETNK1, ETNK2, ETNPPL, ETS1, ETS2, ETV1, ETV2, ETV3, ETV4, ETV5,
ETV6, ETV7, EVA1A, EVA1B, EVA1C, EVC, EVC2, EVI2A, EVI2B, EVI5, EVI5L, EVL, EVPL, EVPLL, EVX1, EWSR1, EXD1, EXD2, EXD3, EXO1, EXO5, EXOC1, EXOC1L, EXOC2, EXOC3,
EXOC3L1, EXOC3L2, EXOC3L4, EXOC4, EXOC5, EXOC6, EXOC6B, EXOC7, EXOC8, EXOG, EXOSC1, EXOSC10, EXOSC2, EXOSC3, EXOSC4, EXOSC5, EXOSC6, EXOSC7, EXOSC8, EXOSC9, EXPH5, EXT1, EXT2, EXTL1, EXTL2,
EXTL3, EYA1, EYA2, EYA3, EYA4, EYS, EZH1, EZH2, EZR, F10, F11, F11R, F12, F13A1, F13B, F2, F2R, F2RL1, F2RL2, F2RL3, F3, F5, F7, F8, FA2H,
FAABTP, FAAH, FAAH2, FAAP100, FAAP20, FAAP24, FABP3, FABP4, FABP5, FABP6, FADD, FADS1, FADS2, FADS3, FADS6, FAF1, FAF2, FAH, FAHD1, FAHD2A, FAHD2B, FAIM, FAIM2, FAM107A, FAM107B,
FAM110A, FAM110B, FAM110C, FAM111A, FAM111B, FAM114A1, FAM114A2, FAM117A, FAM117B, FAM120A, FAM120A2P, FAM120AOS, FAM120B, FAM120C, FAM124A, FAM124B, FAM131A, FAM131B, FAM131C, FAM133A, FAM133B, FAM135A, FAM13A, FAM13B, FAM13C,
FAM149A, FAM149B1, FAM151A, FAM151B, FAM156A, FAM161A, FAM161B, FAM162A, FAM167A, FAM167B, FAM168A, FAM168B, FAM169A, FAM170B, FAM171A1, FAM171A2, FAM171B, FAM174A, FAM174B, FAM174C, FAM177A1, FAM177B, FAM178B, FAM180A, FAM180B,
FAM181B, FAM182B, FAM184A, FAM184B, FAM185A, FAM186A, FAM187A, FAM193A, FAM193B, FAM199X, FAM204A, FAM20A, FAM20B, FAM20C, FAM216A, FAM217A, FAM217B, FAM218A, FAM219A, FAM219B, FAM220A, FAM221A, FAM221B, FAM222A, FAM222B,
FAM227A, FAM227B, FAM228B, FAM229A, FAM229B, FAM234A, FAM234B, FAM241A, FAM241B, FAM24A, FAM24B, FAM25A, FAM25C, FAM25G, FAM32A, FAM3A, FAM3B, FAM3C, FAM3D, FAM43A, FAM47E, FAM50A, FAM50B, FAM53A, FAM53B,
FAM53C, FAM76A, FAM76B, FAM78A, FAM78B, FAM81A, FAM81B, FAM86B1, FAM86C1P, FAM89A, FAM89B, FAM8A1, FAM91A1, FAM9A, FAM9B, FAN1, FANCA, FANCB, FANCC, FANCD2, FANCD2OS, FANCE, FANCG, FANCI, FANCL,
FANCM, FANK1, FAP, FAR1, FAR2, FARP1, FARP2, FARS2, FARSA, FARSB, FAS, FASLG, FASN, FASTK, FASTKD1, FASTKD2, FASTKD3, FASTKD4, FASTKD5, FAT1, FAT2, FAT3, FAT4, FAU, FAXC,
FAXDC2, FBF1, FBH1, FBL, FBLIM1, FBLN1, FBLN2, FBLN5, FBLN7, FBN1, FBN2, FBN3, FBP1, FBP2, FBRS, FBRSL1, FBXL12, FBXL13, FBXL14, FBXL15, FBXL16, FBXL17, FBXL18, FBXL19, FBXL2,
FBXL20, FBXL22, FBXL3, FBXL4, FBXL5, FBXL6, FBXL7, FBXL8, FBXL9P, FBXO10, FBXO11, FBXO15, FBXO16, FBXO17, FBXO2, FBXO21, FBXO22, FBXO24, FBXO25, FBXO27, FBXO28, FBXO3, FBXO30, FBXO31, FBXO32,
FBXO33, FBXO34, FBXO36, FBXO38, FBXO39, FBXO4, FBXO41, FBXO42, FBXO43, FBXO44, FBXO45, FBXO46, FBXO47, FBXO48, FBXO5, FBXO6, FBXO7, FBXO8, FBXO9, FBXW11, FBXW12, FBXW2, FBXW4, FBXW5, FBXW7,
FBXW8, FBXW9, FCAMR, FCAR, FCER1G, FCF1, FCGR2A, FCGRT, FCHO1, FCHO2, FCHSD1, FCHSD2, FCMR, FCRL1, FCRL3, FCRL6, FCRLA, FCRLB, FCSK, FDCSP, FDFT1, FDPS, FDX1, FDX2, FDXACB1,
FDXR, FECH, FEM1A, FEM1B, FEM1C, FEN1, FER, FER1L5, FERD3L, FERMT1, FERMT2, FERMT3, FERRY3, FES, FEZ1, FEZ2, FEZF1, FEZF2, FFAR2, FFAR3, FFAR4, FGA, FGB, FGD1, FGD2,
FGD3, FGD4, FGD6, FGF1, FGF10, FGF11, FGF12, FGF13, FGF14, FGF17, FGF18, FGF19, FGF2, FGF20, FGF21, FGF22, FGF5, FGF7, FGF8, FGF9, FGFBP1, FGFBP2, FGFBP3, FGFR1, FGFR1OP2,
FGFR2, FGFR3, FGFR4, FGFRL1, FGG, FGGY, FGL1, FGL2, FGR, FH, FHAD1, FHDC1, FHIP1A, FHIP1B, FHIP2A, FHIP2B, FHIT, FHL1, FHL2, FHL3, FHOD1, FHOD3, FIBCD1, FIBIN, FIBP,
FICD, FIG4, FIGN, FIGNL1, FILIP1, FILIP1L, FIMP1, FIP1L1, FIRRM, FIS1, FITM2, FIZ1, FJX1, FKBP10, FKBP11, FKBP14, FKBP15, FKBP1A, FKBP1B, FKBP1C, FKBP2, FKBP3, FKBP4, FKBP5, FKBP6,
FKBP7, FKBP8, FKBP9, FKBPL, FKRP, FKSG49, FKSG59, FKTN, FLACC1, FLAD1, FLCN, FLG, FLI1, FLII, FLNA, FLNB, FLNC, FLOT1, FLOT2, FLRT2, FLRT3, FLT1, FLT3, FLT3LG, FLT4,
FLVCR1, FLVCR2, FLYWCH1, FLYWCH2, FMC1, FMN1, FMN2, FMNL1, FMNL2, FMNL3, FMO1, FMO4, FMO5, FMR1, FMR1NB, FN1, FN3K, FN3KRP, FNBP1, FNBP1L, FNBP4, FNDC1, FNDC11, FNDC3A, FNDC3B,
FNDC4, FNDC5, FNDC8, FNIP1, FNIP2, FNTA, FNTB, FOCAD, FOLH1, FOLH1B, FOLR1, FOLR2, FOLR3, FOS, FOSB, FOSL1, FOSL2, FOXA1, FOXA2, FOXA3, FOXB2, FOXC1, FOXC2, FOXD1, FOXD3,
FOXE1, FOXF2, FOXG1, FOXH1, FOXI2, FOXI3, FOXJ1, FOXJ2, FOXJ3, FOXK1, FOXK2, FOXL1, FOXL2, FOXL2NB, FOXL3, FOXM1, FOXN2, FOXN3, FOXN4, FOXO1, FOXO3, FOXO4, FOXO6, FOXP1, FOXP2,
FOXP4, FOXQ1, FOXRED1, FOXRED2, FOXS1, FPGS, FPGT, FPR1, FPR2, FRA10AC1, FRAS1, FRAT1, FRAT2, FREM1, FREM2, FREY1, FRG1, FRK, FRMD3, FRMD4A, FRMD4B, FRMD5, FRMD6, FRMD8, FRMPD1,
FRMPD2, FRRS1, FRRS1L, FRS2, FRS3, FRY, FRYL, FSAF1, FSBP, FSCN1, FSCN2, FSCN3, FSD1, FSD1L, FSD2, FSHR, FSIP1, FSIP2, FST, FSTL1, FSTL3, FSTL4, FSTL5, FTCD, FTCDNL1,
FTH1, FTL, FTMT, FTO, FTSJ1, FTSJ3, FUBP1, FUBP3, FUCA1, FUCA2, FUNDC1, FUNDC2, FUOM, FURIN, FUS, FUT1, FUT3, FUT4, FUT5, FUT6, FUT7, FUT8, FUT9, FUZ, FXN,
FXR1, FXR2, FXYD1, FXYD2, FXYD3, FXYD4, FXYD5, FXYD6, FXYD7, FYCO1, FYN, FYRD1, FYTTD1, FZD1, FZD10, FZD2, FZD3, FZD4, FZD5, FZD6, FZD7, FZD8, FZD9, FZR1, G0S2,
G2E3, G3BP1, G3BP2, G6PC3, G6PD, GAA, GAB1, GAB2, GAB3, GABARAP, GABARAPL1, GABARAPL2, GABBR1, GABBR2, GABPA, GABPB1, GABPB2, GABRA1, GABRA2, GABRA5, GABRA6, GABRB1, GABRB2, GABRB3, GABRE,
GABRG1, GABRP, GABRQ, GABRR1, GAD1, GAD2, GADD45A, GADD45B, GADD45G, GADD45GIP1, GADL1, GAK, GAL, GAL3ST1, GAL3ST2, GAL3ST4, GALC, GALE, GALK1, GALK2, GALM, GALNS, GALNT1, GALNT10, GALNT11,
GALNT12, GALNT13, GALNT14, GALNT15, GALNT16, GALNT17, GALNT18, GALNT2, GALNT3, GALNT4, GALNT5, GALNT6, GALNT7, GALNT8, GALNT9, GALP, GALR2, GALR3, GALT, GAMT, GAN, GANAB, GANC, GAP43, GAPDH,
GAPDHS, GAPVD1, GAR1, GAREM1, GAREM2, GARIN1A, GARIN1B, GARIN2, GARIN5A, GARIN5B, GARNL3, GARRE1, GARS1, GART, GAS1, GAS2, GAS2L1, GAS2L3, GAS6, GAS7, GASK1A, GASK1B, GATA1, GATA2, GATA3,
GATA4, GATA5, GATA6, GATAD1, GATAD2A, GATAD2B, GATB, GATC, GATD1, GATD3B, GATM, GBA1, GBA2, GBE1, GBF1, GBGT1, GBP1, GBP2, GBP3, GBP4, GBP5, GBP6, GBX1, GBX2, GCA,
GCAT, GCC1, GCC2, GCDH, GCFC2, GCG, GCGR, GCH1, GCHFR, GCK, GCKR, GCLC, GCLM, GCM2, GCN1, GCNA, GCNT1, GCNT2, GCNT3, GCNT7, GCSAM, GCSH, GDA, GDAP1, GDAP1L1,
GDAP2, GDE1, GDF1, GDF11, GDF15, GDF2, GDF3, GDF5, GDF5-AS1, GDF6, GDF7, GDF9, GDI1, GDI2, GDNF, GDPD1, GDPD2, GDPD3, GDPD4, GDPD5, GDPGP1, GEM, GEMIN2, GEMIN4, GEMIN5,
GEMIN6, GEMIN7, GEMIN8, GEN1, GET1, GET3, GET4, GFAP, GFER, GFI1, GFI1B, GFM1, GFM2, GFOD1, GFOD2, GFPT1, GFPT2, GFRA1, GFRA2, GFUS, GFY, GGA1, GGA2, GGA3, GGACT,
GGCT, GGCX, GGH, GGN, GGNBP2, GGPS1, GGT1, GGT5, GGT7, GH1, GHDC, GHITM, GHR, GHRH, GHRHR, GHRL, GID4, GID8, GIGYF1, GIGYF2, GIMAP1, GIMAP1-GIMAP5, GIMAP5, GIMAP6, GIMAP8,
GIMD1, GIN1, GINM1, GINS1, GINS2, GINS3, GINS4, GIPC1, GIPC2, GIPC3, GIPR, GIT1, GIT2, GJA1, GJA3, GJA9, GJB2, GJB3, GJB4, GJB5, GJB7, GJC1, GJC2, GJC3, GJD3,
GK, GK5, GKAP1, GLA, GLB1, GLB1L, GLB1L2, GLB1L3, GLCCI1, GLCE, GLDC, GLDN, GLE1, GLG1, GLI1, GLI2, GLI3, GLI4, GLIPR1, GLIPR1L1, GLIPR1L2, GLIPR2, GLIS1, GLIS2, GLIS3,
GLMN, GLMP, GLO1, GLOD4, GLOD5, GLP1R, GLP2R, GLRA1, GLRA3, GLRB, GLRX, GLRX2, GLRX3, GLRX5, GLS, GLS2, GLT8D1, GLT8D2, GLTP, GLTPD2, GLUD1, GLUD2, GLUL, GLYAT, GLYATL1,
GLYATL2, GLYCTK, GLYR1, GM2A, GMCL1, GMDS, GMEB1, GMEB2, GMFB, GMFG, GMIP, GMNC, GMNN, GMPPA, GMPPB, GMPR, GMPR2, GMPS, GNA11, GNA12, GNA13, GNA14, GNA15, GNAI1, GNAI2,
GNAI3, GNAL, GNAO1, GNAQ, GNAS, GNAT1, GNAT2, GNAZ, GNB1, GNB1L, GNB2, GNB3, GNB4, GNB5, GNE, GNG10, GNG11, GNG12, GNG13, GNG2, GNG3, GNG4, GNG5, GNG7, GNGT2,
GNL1, GNL2, GNL3, GNL3L, GNLY, GNMT, GNPAT, GNPDA1, GNPDA2, GNPNAT1, GNPTAB, GNPTG, GNRH1, GNRHR, GNS, GOLGA1, GOLGA2, GOLGA3, GOLGA4, GOLGA5, GOLGA6A, GOLGA6L9, GOLGA7, GOLGA7B, GOLGA8A,
GOLGA8B, GOLGB1, GOLIM4, GOLM1, GOLM2, GOLPH3, GOLPH3L, GOLT1A, GOLT1B, GON4L, GON7, GOPC, GORAB, GORASP1, GORASP2, GOSR1, GOSR2, GOT1, GOT2, GP1BA, GP1BB, GP6, GP9, GPA33, GPAA1,
GPALPP1, GPAM, GPANK1, GPAT3, GPAT4, GPATCH1, GPATCH11, GPATCH2, GPATCH2L, GPATCH3, GPATCH4, GPATCH8, GPBAR1, GPBP1, GPBP1L1, GPC1, GPC2, GPC5, GPC6, GPCPD1, GPD1, GPD1L, GPD2, GPER1, GPHA2,
GPHB5, GPHN, GPHRA, GPHRB, GPI, GPIHBP1, GPKOW, GPLD1, GPM6A, GPM6B, GPN1, GPN2, GPN3, GPNMB, GPR107, GPR108, GPR132, GPR135, GPR137, GPR137B, GPR137C, GPR141, GPR142, GPR146, GPR148,
GPR149, GPR150, GPR153, GPR155, GPR156, GPR157, GPR158, GPR160, GPR161, GPR162, GPR17, GPR171, GPR173, GPR176, GPR180, GPR183, GPR19, GPR20, GPR21, GPR25, GPR27, GPR3, GPR35, GPR37, GPR37L1,
GPR39, GPR4, GPR50, GPR6, GPR61, GPR62, GPR63, GPR68, GPR75, GPR78, GPR82, GPR83, GPR85, GPR87, GPRASP1, GPRASP3, GPRC5A, GPRC5B, GPRC5C, GPRIN1, GPRIN2, GPRIN3, GPS1, GPS2, GPSM1,
GPSM2, GPSM3, GPT, GPT2, GPX1, GPX2, GPX3, GPX4, GPX5, GPX7, GPX8, GRAMD1A, GRAMD1B, GRAMD1C, GRAMD2A, GRAMD2B, GRAMD4, GRAP2, GRB10, GRB14, GRB2, GRB7, GREB1, GREB1L, GREM2,
GREP1, GRHL1, GRHL2, GRHL3, GRHPR, GRIA1, GRIA2, GRIA3, GRIA4, GRID1, GRID2, GRID2IP, GRIFIN, GRIK1, GRIK4, GRIK5, GRIN1, GRIN2A, GRIN2B, GRIN2C, GRIN2D, GRIN3A, GRIN3B, GRINA, GRIP1,
GRIP2, GRIPAP1, GRK1, GRK2, GRK3, GRK4, GRK5, GRK6, GRM1, GRM2, GRM3, GRM4, GRM7, GRM8, GRN, GRPEL1, GRPEL2, GRPR, GRSF1, GRTP1, GRWD1, GRXCR2, GSAP, GSC, GSDMA,
GSDMB, GSDMC, GSDMD, GSDME, GSE1, GSG1, GSK3A, GSK3B, GSKIP, GSN, GSPT1, GSPT2, GSR, GSS, GSTA4, GSTCD, GSTK1, GSTM1, GSTM2, GSTM3, GSTM4, GSTO1, GSTO2, GSTP1, GSTZ1,
GSX2, GTF2A1, GTF2A2, GTF2B, GTF2E1, GTF2E2, GTF2F1, GTF2F2, GTF2H1, GTF2H2C, GTF2H3, GTF2H4, GTF2H5, GTF2I, GTF2IRD1, GTF2IRD2, GTF2IRD2B, GTF3A, GTF3C1, GTF3C2, GTF3C3, GTF3C4, GTF3C5, GTF3C6, GTPBP1,
GTPBP10, GTPBP2, GTPBP3, GTPBP4, GTPBP6, GTPBP8, GTSE1, GTSF1, GTSF1L, GUCA1A, GUCA2A, GUCA2B, GUCD1, GUCY1A1, GUCY1A2, GUCY1B1, GUCY2C, GUCY2D, GUF1, GUK1, GULP1, GUSB, GVQW1, GVQW3, GXYLT1,
GXYLT2, GYG1, GYG2, GYPC, GYPE, GYS1, GZF1, GZMK, GZMM, H1-0, H1-1, H1-10, H1-2, H1-3, H1-4, H1-5, H1-8, H2AC1, H2AC11, H2AC12, H2AC14, H2AC18, H2AC20, H2AC21, H2AC25,
H2AC4, H2AC6, H2AC7, H2AJ, H2AP, H2AX, H2AZ1, H2AZ2, H2BC1, H2BC11, H2BC12, H2BC13, H2BC14, H2BC15, H2BC17, H2BC18, H2BC21, H2BC26, H2BC3, H2BC4, H2BC5, H2BC9, H3-3A, H3C1, H3C15,
H4C1, H6PD, HAAO, HABP2, HABP4, HACD1, HACD2, HACD3, HACD4, HACE1, HACL1, HACL2, HADH, HADHA, HADHB, HAGH, HAGHL, HAL, HAMP, HAND1, HAND2, HAO2, HAP1, HAPLN1, HAPLN2,
HAPLN3, HAPSTR1, HARBI1, HARS1, HARS2, HAS1, HAS2, HAS3, HASPIN, HAT1, HAUS1, HAUS2, HAUS3, HAUS4, HAUS5, HAUS6, HAUS7, HAUS8, HAVCR1, HAVCR2, HAX1, HBD, HBEGF, HBM, HBP1,
HBQ1, HBS1L, HBZ, HCAR1, HCAR2, HCAR3, HCCS, HCFC1, HCFC1R1, HCFC2, HCLS1, HCN1, HCN2, HCN3, HCRT, HCRTR1, HCST, HDAC1, HDAC10, HDAC11, HDAC2, HDAC3, HDAC4, HDAC5, HDAC6,
HDAC7, HDAC8, HDAC9, HDC, HDDC2, HDDC3, HDGF, HDGFL2, HDGFL3, HDHD2, HDHD3, HDHD5, HDIP1, HDLBP, HDX, HEATR1, HEATR3, HEATR4, HEATR5A, HEATR5B, HEATR6, HEBP1, HEBP2, HECA, HECTD1,
HECTD2, HECTD3, HECTD4, HECW1, HECW2, HEG1, HELB, HELLS, HELQ, HELT, HELZ, HELZ2, HEMGN, HEMK1, HEMK2, HENMT1, HEPACAM2, HEPH, HEPHL1, HERC1, HERC3, HERC4, HERC5, HERC6, HERPUD1,
HERPUD2, HES1, HES2, HES4, HES5, HES6, HES7, HESX1, HEXA, HEXB, HEXD, HEXIM1, HEXIM2, HEY1, HEY2, HEYL, HFE, HFM1, HGD, HGFAC, HGH1, HGS, HGSNAT, HHAT, HHATL,
HHEX, HHIP, HHIPL2, HHLA2, HIBADH, HIBCH, HIC1, HIC2, HID1, HIF1A, HIF1AN, HIF3A, HIGD1A, HIGD1B, HIGD2A, HIGD2B, HIKESHI, HILPDA, HINFP, HINT1, HINT2, HINT3, HIP1, HIP1R, HIPK1,
HIPK2, HIPK3, HIPK4, HIRA, HIRIP3, HIVEP1, HIVEP2, HIVEP3, HJURP, HJV, HK1, HK2, HK3, HKDC1, HLA-A, HLA-B, HLA-C, HLA-DMA, HLA-DMB, HLA-DPA1, HLA-DPB1, HLA-DQA1, HLA-DRA, HLA-F, HLA-G,
HLCS, HLF, HLTF, HLX, HM13, HMBOX1, HMBS, HMCES, HMCN1, HMCN2, HMG20A, HMG20B, HMGA1, HMGA2, HMGB1, HMGB2, HMGB3, HMGCL, HMGCLL1, HMGCR, HMGCS1, HMGN1, HMGN2, HMGN3, HMGN4,
HMGN5, HMGXB3, HMGXB4, HMHB1, HMMR, HMOX1, HMOX2, HMSD, HMX2, HMX3, HNF1A, HNF1B, HNF4A, HNF4G, HNMT, HNRNPA0, HNRNPA1, HNRNPA2B1, HNRNPA3, HNRNPAB, HNRNPC, HNRNPD, HNRNPDL, HNRNPF, HNRNPH1,
HNRNPH2, HNRNPH3, HNRNPK, HNRNPL, HNRNPLL, HNRNPM, HNRNPR, HNRNPU, HNRNPUL1, HNRNPUL2, HNRNPUL2-BSCL2, HOATZ, HOGA1, HOMER1, HOMER2, HOMER3, HOMEZ, HOOK1, HOOK2, HOOK3, HOPX, HORMAD1, HORMAD2, HOXA1, HOXA10,
HOXA11, HOXA13, HOXA2, HOXA3, HOXA4, HOXA5, HOXA6, HOXA7, HOXA9, HOXB2, HOXB3, HOXB4, HOXB5, HOXB6, HOXB7, HOXB9, HOXC10, HOXC11, HOXC13, HOXC4, HOXC5, HOXC6, HOXC8, HOXC9, HOXD1,
HOXD10, HOXD11, HOXD3, HOXD8, HP, HP1BP3, HPCA, HPCAL1, HPCAL4, HPD, HPDL, HPF1, HPGD, HPGDS, HPN, HPR, HPRT1, HPS1, HPS3, HPS4, HPS5, HPS6, HPSE, HPSE2, HPX,
HR, HRAS, HRC, HRCT1, HRG, HRH1, HRH3, HRK, HRNR, HROB, HS1BP3, HS2ST1, HS3ST1, HS3ST2, HS3ST3A1, HS3ST3B1, HS3ST5, HS6ST1, HS6ST2, HS6ST3, HSBP1, HSBP1L1, HSCB, HSD11B1, HSD11B1L,
HSD11B2, HSD17B1, HSD17B10, HSD17B11, HSD17B12, HSD17B14, HSD17B2, HSD17B3, HSD17B4, HSD17B6, HSD17B7, HSD17B8, HSD3B7, HSDL1, HSDL2, HSF1, HSF2, HSF2BP, HSF4, HSH2D, HSP90AA1, HSP90AB1, HSP90B1, HSPA12A, HSPA13,
HSPA14, HSPA1A, HSPA1B, HSPA1L, HSPA2, HSPA4, HSPA4L, HSPA5, HSPA6, HSPA8, HSPA9, HSPB1, HSPB2, HSPB2-C11orf52, HSPB3, HSPB6, HSPB7, HSPB8, HSPB9, HSPBAP1, HSPBP1, HSPD1, HSPE1, HSPE1-MOB4, HSPG2,
HSPH1, HTATIP2, HTATSF1, HTD2, HTR1A, HTR1D, HTR1E, HTR1F, HTR2A, HTR2C, HTR3A, HTR3D, HTR3E, HTR4, HTR5A, HTR6, HTR7, HTRA1, HTRA2, HTRA3, HTRA4, HTT, HUNK, HUS1, HUS1B,
HUWE1, HVCN1, HYAL1, HYAL2, HYAL3, HYAL4, HYCC1, HYCC2, HYDIN, HYI, HYKK, HYLS1, HYOU1, HYPK, IAH1, IAPP, IARS1, IARS2, IBA57, IBSP, IBTK, ICA1, ICA1L, ICAM1, ICAM2,
ICAM3, ICAM4, ICAM5, ICE1, ICE2, ICMT, ID1, ID2, ID3, ID4, IDE, IDH1, IDH2, IDH3A, IDH3B, IDH3G, IDI1, IDNK, IDO1, IDS, IDUA, IER2, IER3, IER3IP1, IER5,
IER5L, IFFO1, IFFO2, IFI16, IFI27, IFI27L1, IFI27L2, IFI30, IFI35, IFI44, IFI44L, IFI6, IFIH1, IFIT1, IFIT2, IFIT3, IFIT5, IFITM1, IFITM10, IFITM2, IFITM3, IFNA2, IFNA6, IFNAR1, IFNAR2,
IFNB1, IFNG, IFNGR1, IFNGR2, IFNL4, IFNLR1, IFRD1, IFRD2, IFT122, IFT140, IFT172, IFT20, IFT22, IFT25, IFT27, IFT38, IFT43, IFT46, IFT52, IFT54, IFT56, IFT57, IFT70A, IFT70B, IFT74,
IFT80, IFT81, IFT88, IFTAP, IGBP1, IGDCC3, IGDCC4, IGF1, IGF1R, IGF2, IGF2BP1, IGF2BP2, IGF2BP3, IGF2R, IGFALS, IGFBP1, IGFBP2, IGFBP3, IGFBP4, IGFBP5, IGFBP6, IGFBP7, IGFBPL1, IGFL2, IGFL3,
IGFL4, IGFLR1, IGHE, IGHG2, IGHMBP2, IGHV1-18, IGHV1-24, IGHV1-3, IGHV3-23, IGHV3-48, IGHV3-73, IGHV4-4, IGHV7-81, IGKC, IGKV1-6, IGKV2-30, IGKV2D-40, IGKV6-21, IGKV6D-21, IGKV6D-41, IGLJ3, IGLV1-36, IGLV1-40, IGLV1-47, IGLV1-51,
IGLV10-54, IGLV11-55, IGLV2-33, IGLV3-10, IGLV3-12, IGLV3-19, IGLV3-21, IGLV3-22, IGLV3-32, IGLV4-69, IGLV6-57, IGLV9-49, IGSF1, IGSF10, IGSF11, IGSF21, IGSF23, IGSF3, IGSF8, IGSF9, IGSF9B, IHH, IHO1, IK, IKBIP,
IKBKB, IKBKE, IKBKG, IKZF1, IKZF2, IKZF3, IKZF4, IKZF5, IL10RA, IL10RB, IL11, IL11RA, IL12A, IL12B, IL12RB1, IL12RB2, IL13, IL13RA1, IL15, IL15RA, IL16, IL17B, IL17C, IL17D, IL17F,
IL17RA, IL17RB, IL17RC, IL17RD, IL17RE, IL18, IL18BP, IL18R1, IL18RAP, IL19, IL1A, IL1B, IL1R1, IL1R2, IL1RAP, IL1RAPL2, IL1RN, IL2, IL20, IL20RA, IL20RB, IL21R, IL22RA1, IL23A, IL23R,
IL24, IL27RA, IL2RA, IL2RB, IL2RG, IL3, IL31RA, IL32, IL33, IL33R, IL34, IL36A, IL36G, IL36R, IL40, IL4I1, IL4R, IL5, IL5RA, IL6, IL6R, IL6ST, IL7, IL7R, IL9,
IL9R, ILDR1, ILDR2, ILF2, ILF3, ILK, ILKAP, ILRUN, IMMP1L, IMMP2L, IMMT, IMP3, IMP4, IMPA1, IMPA2, IMPACT, IMPDH1, IMPDH2, IMPG1, INA, INAFM1, INAFM2, INAVA, INCA1, INCENP,
INF2, ING1, ING2, ING3, ING4, ING5, INHA, INHBA, INHBB, INHBE, INIP, INKA1, INKA2, INMT, INO80, INO80B, INO80B-WBP1, INO80C, INO80D, INO80E, INPP1, INPP4A, INPP4B, INPP5A, INPP5B,
INPP5D, INPP5E, INPP5F, INPP5J, INPP5K, INPPL1, INSIG1, INSIG2, INSL4, INSL5, INSL6, INSM1, INSM2, INSR, INSRR, INSYN1, INSYN2A, INSYN2B, INTS1, INTS10, INTS11, INTS12, INTS13, INTS14, INTS15,
INTS2, INTS3, INTS4, INTS5, INTS6, INTS6L, INTS7, INTS8, INTS9, INTU, INVS, IP6K1, IP6K2, IP6K3, IPMK, IPO11, IPO13, IPO4, IPO5, IPO7, IPO8, IPO9, IPPK, IQANK1, IQCB1,
IQCC, IQCE, IQCF1, IQCF3, IQCF6, IQCH, IQCJ, IQCK, IQCM, IQCN, IQGAP1, IQGAP2, IQGAP3, IQSEC1, IQSEC2, IQSEC3, IQUB, IRAG1, IRAG2, IRAK1, IRAK1BP1, IRAK2, IRAK3, IRAK4, IREB2
